# LRRK1 (leucine rich repeat kinase 1)

Organism: Homo sapiens
Source: KEA3, STRING library
Content: functional partners from STRING

Associated proteins (2450):
MYO7B, RAN, FGFRL1, ANKRD29, MAPK6, UBE2S, PIK3C3, DSTYK, WDR25, DNAH7, LSM4, SLMAP, RIPK4, MAG, SPTBN2, PAK2, RAB5B, BCR, CAMK2D, TRPA1, EVPLL, NR4A3, TGFB3, SF3A2, TNKS2,
MAP2K3, RAB17, FHL2, DOK5, RAB9B, RBP7, KIF19, DDX24, PAG1, ANKEF1, PPP2R2B, RAB25, APPL2, RYK, L1CAM, GFM1, MBTPS1, LONP1, KIF27, IL16, GABPB1, A1BG-AS1, SLC33A1, ARL13B, LONRF3,
PRDM5, NEDD8-MDP1, UBE2C, TBL1XR1, PTPRZ1, RHOG, TBC1D3H, SLC2A10, RHOD, SNX9, POTEJ, GPT2, GATA6, STXBP5, CCNE2, PPP2R3B, EIF4G1, TOX2, MAST4, IGHV3-11, MAPK14, ANKMY2, FKBP5, GATA4, NCBP2,
ACTRT3, LSM10, CLIP2, SNRPB2, PLEKHH3, DHX16, ELOB, CDKN1B, DSTN, COL28A1, AGO2, NUMB, FHDC1, WHRN, U2AF2, TMEM165, RALB, CCT2, COMMD6, RHOH, ABI3, OSTM1, PPIL6, DNAH6, TAB1,
CUL4A, AP3B1, DLG4, RAB29, SH3GL3, ACTR1A, MYO3B, ARL4C, PPM1H, ATP8B1, RABGGTB, ASAP3, PDP1, TRA2A, SHC1, GEM, PIK3R2, ZNF438, SF3B5, UBE2D4, CSRP3, POTED, EGFR, PRKAG2, TRIB2,
SGK1, RHOF, PLCB4, GNPTG, IGSF21, PLCB1, PANK2, CASKIN2, MAP2K2, PTGDS, PLEC, COL4A3, DDX17, RPS27A, E2F4, PDK3, TH, AGO1, SYNJ2BP, DHX38, HES3, DDX31, FRMD4B, AKT2, PRPF38A,
MAPK13, PRKACA, LRIG3, PTPRA, MAP3K8, PIK3CA, BAIAP2, LCMT2, H4C9, ANKRD17, ACTG1, CETN1, HSP90AB1, SNRPA1, GNG2, PPIL1, BMP2, TXNL4B, SNCA, USP6, VSX1, PDK1, PTPRN, SH3GL1, TBC1D2B,
SPART, VAMP8, SRRM3, SEC23A, TPTE2, PRPF8, ARAP2, PPP1CB, INS, KYAT1, STX1B, SUMF1, HSF2, TBC1D9, RND2, WAS, HSPA13, PINK1, PCSK2, CTNNB1, PDZD7, PCSK5, OBSCN, MYBL2, SH2D1B,
GUK1, CCNI, DDX28, STOML1, BCL3, DUSP4, BIRC2, PPP3R2, HTRA1, BAG5, STK24, TDRD9, MED15, LCK, TRPC5, USH2A, CYTH4, ACTL8, INPP5J, MYH11, TRIM23, ANKS1B, MOSPD3, FKBP1A, EEA1,
GPATCH8, RSRC1, PPP1R16A, CSF1R, MAPK4, TSSK1B, ALG1L2, DDX3X, RHEBL1, RAB38, RPS6KB2, DVL1, WASL, ADGRG5, MTOR, FKBP8, PTPN22, HSPG2, PIM2, ISG15, TFDP1, DUSP22, ATP10B, SLC30A10, NCK2,
LIMD2, SMAD7, ABHD17C, ACTL6B, SGK3, DAP, IQCB1, RAD51C, NOX4, PPP2R1B, STK38L, RABGAP1L, LMO7, GLT8D2, LY96, SMYD4, ERBB4, PRICKLE2, GDF7, UBQLN1, GSKIP, TBC1D10C, PRDM14, RAB7A, RADIL,
TBC1D28, ARF3, ACOT4, ANKRD20A2P, KIF6, VANGL2, ACTBL2, SLC11A1, PPP2R5A, ANKRD63, ADGRF3, ANKS6, ITCH, GRAP, PPIH, PDP2, FAU, RXRB, TENT5A, TRIP6, PANK1, YWHAQ, SQSTM1, CUL3, DIS3L,
GIT1, KAT7, RHOB, KIDINS220, KIFC1, OLFM1, STK32B, RHBDL3, SLC7A2, ATP13A5, NTF4, RAD51D, CRIP1, STK26, MYH8, TAF7, SLC2A11, CHRD, ANKS4B, UBE3B, DDX21, NMRK1, PRKACG, ZSCAN10, CIRBP,
SPAST, VAMP5, RRAS2, DBR1, RGS11, RGS17, DOK2, XAB2, KIF3A, ASB2, CHP1, CCNI2, DUSP5, NFKB2, EFNA4, CNKSR3, YME1L1, DNAH8, RAX, ERN2, H4C1, CDK17, RASGRF1, DSP, SMU1,
CCNG1, HLA-DOB, SF3B3, DDX46, SMN1, RDX, RPL10, ALDH1A3, HSPA4L, SRA1, RGS14, RABGEF1, MST1R, SMG6, ADGRF2P, ADGRG4, KIF13B, ANKRD36B, BUB1B-PAK6, SEC16A, ASB5, CCDC127, FRMPD2, TSSK6, ABL1,
HDAC7, RALGPS1, DUOXA2, FOXO1, MIB1, SASH3, CDK4, GAK, DRP2, DDX42, MAP3K3, MATK, MYO1C, DDX4, LHFPL1, SPNS2, FKBP9, CAP2, HDAC9, NIM1K, HNRNPCL2, MAP2K4, UNC79, CSNK2A1, TBC1D3D,
HSFX2, G2E3, AGFG2, SERTAD2, GSK3B, STYK1, GART, KIF15, TUBB4B, GRK4, MBP, PPP2R5E, RUFY1, DAPK1, RGS18, ANKRD46, WNT7A, ATP5F1B, DNAH1, COL8A2, TBC1D3L, ZUP1, IGHV3-43D, CLCN7, ACCSL,
PPM1N, YKT6, F12, ACTR1B, RHOJ, INPP5B, ATP13A3, DHX57, MXRA8, RSU1, LNX1, SNRPD2, TBC1D15, E2F7, ANKRD24, TPK1, ANKLE1, NVL, CDKN1A, UGP2, SLC39A13, DDX27, RIT2, PRKAG3, FIGN,
ZFP36L2, DQX1, KIF3B, STK25, DIRAS1, PTPRJ, FEM1B, ARF5, POTEF, DIS3, UCK2, SETD7, PLS3, ROBO2, GMFG, STARD9, H4C6, DOK6, TUBD1, CFP, NSF, SF3B2, MAP3K6, FKBP14, UBL4B,
DDX54, HDX, SYNE2, ARL8A, DDX53, TNS1, ERBIN, MYO18B, VAPA, CARD14, MYO19, PAIP1, CEP192, CSRP2, RGS21, GRIP1, ACTA2, SYN1, SIGLEC1, KIF9, ACTL7B, ALDH18A1, SUGT1, ATG5, HNRNPA3,
RAB5A, TNS4, NFASC, SFN, FLT4, ATP1A2, PALS1, WEE1, HNRNPA1L2, HUNK, JUP, DHX40, MYO9A, NSD1, DLG3, PPP3CA, DNAJC10, CHSY1, KIF7, NRARP, FLNC, HSPA6, HTRA2, H3C7, NME3,
POTEG, MARS1, ANKS1A, ANKRD53, DOK3, MAPK12, PIK3C2A, ATP10A, PHLPP2, DENND5A, SPTBN1, H4C7, RASGEF1B, KMT2A, RAB7B, SETBP1, SNCB, ANGPTL1, SNTG2, BAG3, KCTD9, ACTL6A, BAZ1B, ANKRD55, DOK4,
ESPNL, SKP1, LRRC14B, CARD11, INHBA, RSPO3, ANKRD61, TXK, PNO1, NR4A2, STRN4, DLG1, SMYD2, TBC1D2, NCBP1, EFNA5, FGF9, RGS3, PLD6, DDX47, DUSP13B, GRTP1, KIF26A, PTPN1, BANP,
E2F2, LAMP1, EFNA1, DHX32, SH2D1A, MFN2, DDX23, TCERG1, UBE2L6, CENPE, H3-7, RPL23, CECR2, USP6NL, NAP1L3, PTPDC1, TAOK1, RPGR, NFX1, XIAP, CDK14, TTC28, ANKRD2, RERE, KDM6B,
DERL1, DUSP8, UBBP4, NCK1, PANK4, HABP2, UTRN, FKBP7, DUSP28, LSM6, MSN, NTF3, PPP2R2A, DYNC2H1, CHMP3, SETX, ATP2C1, KDM5C, MALT1, CASK, DOCK9, E2F3, ABI2, SPTB, H4C4,
AGAP14P, H4C16, ANKRD9, HAPLN2, KMT2C, PPM1L, MYH14, PRKCH, HELZ2, CETN2, RAD51, TPP2, AFG2A, FKBP1B, MYO16, H3C14, KIF3C, SYNE1, KIN, YJU2, RSPO2, ATP1A1, PABPC1L, CWC25, HDAC10,
POLE4, PASK, H3C8, MFAP1, MOGS, MYH3, FOXA3, ARL16, PRKAR1B, CDC34, DNAH11, OLA1, TBKBP1, ASAP1, FLNB, CERS3, AFG2B, DNM2, ANKRD65, PTPN6, MEF2D, TAF7L, SRSF1, ATP2B4, ARF4,
ADGRF1, AKAP13, CDK2, PRKAR1A, DCLK2, YWHAE, CARD10, PPIAL4A, ACTR3, ACAP2, EFNB3, RNF7, TBC1D3, FAM53B, SPECC1, STXBP6, SLIT3, KAT8, TBC1D3F, TRAF2, ASB14, CDK15, MYO15A, FGFR3, ADGRG1,
PRSS56, ACTR2, ANKRD26, PPP2R3A, VARS1, BMP8A, ZMAT5, BMP8B, TBC1D3K, AGTPBP1, DERL3, PTPRU, ADCK2, RHOA, FHL3, CNKSR2, AZI2, FMN1, PLCE1, OASL, CRIP3, OLFML1, KIF26B, LLGL1, MAP2,
WDR26, ARHGAP20, LIMA1, ROBO4, SNRPA, PPP1R12C, ATP7A, IGHV4-38-2, PIK3C2G, GRK5, CDC14A, FURIN, TUBB, ANKRD54, ZNF677, PTPRC, CNTN5, H4C8, ANKRD28, MAPK3, RNPC3, UBA3, PTPRD, DNAJC27, BARD1,
H4C14, SYNRG, SAMD5, MYO10, RRAD, ADGRB1, SDK2, ABHD12B, H3C1, ZNF514, IRS4, NFKB1, KIF5A, RPL18A, LIMCH1, APOD, UBE2D3, MDH1B, PDZD11, DMTF1, RPLP2, MICAL2, COL22A1, SMYD3, GDF2,
CDK13, PPP1R42, FOXH1, ADGRL2, RPL7A, MICU2, EIF4A2, RPS6KB1, MYO1G, SLIRP, UBE2N, HMCN1, PIK3R4, PHKB, GANC, STUB1, RPTOR, ADGRL3, NFYB, UBD, SNCG, PTPRK, LMCD1, PROX2, AKT3,
DUSP16, UBQLNL, ILKAP, KIF4A, DMD, DUSP29, DDX56, FKBP10, RAG1, GAB2, FICD, ADGRG3, BMP4, KIFC2, PGGT1B, MYH9, TBC1D21, ATP2B3, BRD4, ZNF622, FRAT2, AURKA, DPP6, RBM4, TESK2,
TNK1, ARAP3, GAPVD1, VAMP2, ZNF350, PBRM1, COL5A2, LRIT3, CDK16, RASL11B, KAT2A, LIMS1, PIKFYVE, CNKSR1, IKBKG, ANKRD52, SMAD3, SLC37A2, EPHA1, FYRD1, RGS12, TRRAP, MYH6, MTPN, KIF24,
DHX29, PKN2, NAIP, FKBP4, CLIP1, NR2F2, HNRNPAB, ZNF469, MAP3K14, MYO1E, CDK12, SYNJ2, ANK1, RAD51B, NODAL, H3-3A, DHX15, RXFP2, KIFC3, PRKAR2B, ADAM9, MICAL1, PRRX2, ADGRD1, DUSP1,
RND1, MAP3K9, GOPC, NLN, PPP2R2C, ANKRD36, ATP11C, ANKDD1A, CREBBP, SF3B1, CALB1, HLCS, RBX1, SLU7, ADGRE2, FKBP6, SOS1, DHX34, LIMD1, CCNB2, SGSM3, POTEM, RAB4B, RSAD1, HSF1,
CHKA, STAT2, PPP1R12B, PARD6G, OLFML2A, CDC5L, EZH2, RRAS, ACAP1, BAAT, DVL3, INHBB, DRD1, NASP, BUD31, RIOK3, POU6F2, AJUBA, SHC2, SMAD5, MSTN, GATA1, NAP1L2, DST, ATP11B,
RBM3, TANC1, TEN1-CDK3, FOS, GRK2, DUSP15, LIMK2, STAT5A, SLC33A2, PPIF, PLCG1, PHF11, CAMK2A, ANKRD39, CCNA1, CASP7, PIDD1, H3C6, POTEI, TIMELESS, PIK3CD, BAZ1A, RBM25, GAPDHS, ADGRF5,
LCN12, OR2D2, KIF18B, ERN1, ATP2A3, KAT2B, ARFGEF2, FLNA, TEK, HNRNPDL, BIRC7, PTPN3, KIF23, VAV3, MARK2, ASCC1, CFL2, ANKRD45, ATP13A2, SSH2, TMEM178B, LEFTY2, HNRNPA1, ZFP36, MRPL2,
MYO9B, SLC9C2, CWC22, ASB3, KMT5A, MPDZ, GRK7, LCOR, KYAT3, CSK, PTPN14, DUOX2, MYO6, YWHAH, HSPD1, ETNK2, PPP1R11, ATP11A, ARL15, KIF14, PDGFRB, ROCK1, DIS3L2, RABL2B, MYO1H,
MERTK, ASB13, USH1C, TAF5L, RHOC, UBE2B, CUL2, PLCL1, DNAJA1, BMP5, EFNA3, LNX2, SNRNP40, RAB39A, HTT, GDF5, PHF6, POTEH, ARL14, ARL3, INPP5E, EIF4H, MPP1, UAP1, STK40,
HSPA8, CEBPG, KIF13A, HACE1, ACTA1, CWC15, ASB8, POTEE, RAD23B, ZNF729, DDX51, NHP2, ACTL9, EFNB1, CLMN, STAT5B, ANKS3, RAC3, LRP2BP, HEATR6, PLK5, POLA1, STAT3, CTTNBP2, KANK2,
SPTBN5, E2F6, FIS1, DDX39B, OR10A4, NR3C2, SMAD2, AAMDC, PHF5A, TRPS1, ASB1, HSPA4, CIT, POU2AF1, SRRM2, CHKB, PPIG, ARF6, KIF2C, ACTN4, FGFR2, DDX10, ANKRD62, EIF4A1, EDA,
SH3GL2, CCNB3, ZNF214, FRS3, HNRNPA2B1, PPP1CC, CWF19L2, E2F1, EXOC3, CHP2, EHMT1, LMOD3, ATCAY, CDKN2B, BMP10, RAB3GAP1, ASB16, ATP8B2, PTN, RAP1A, CCNF, LRRK2, CRNKL1, CNTN2, RAB14,
INHA, ARHGEF6, TRAF6, RAC2, BMP3, EIF4E, PTPRT, MYO5A, SRSF10, ATG7, SART1, EIF4A3, RHOT2, STX11, HDAC5, MRPL16, LUC7L, DHX9, STAT4, PPM1K, SASH1, H4C15, PPIAL4D, GRK6, VPREB1,
DUSP12, ANKRD18A, SPNS1, RGS9, TSSK2, UBC, KIF25, PCMTD1, HSPBP1, GYS1, MAPK8IP3, ALG1, ROBO1, CHGB, CLIC6, MFHAS1, GNAZ, AGO4, LOC102724560, PLCH2, NADSYN1, AP1M2, ADGRE5, FAM151B, WEE2,
AASDH, DAW1, ACTB, LPP, FADD, ACOT6, SLC2A13, ATP8B3, SRSF6, ANKRD37, FOSL2, ESRRG, DUSP18, PIK3CG, UBQLN2, ANKRD20A3P, PDPK1, HSP90B1, KIF4B, DNAH2, UBQLN4, ATP1A4, DHX30, SNRNP200, H4C3,
PPP2CB, LCP1, MYO3A, CLU, ZGLP1, ASB9, MYH10, MYOC, SLC30A5, ARL6IP5, RASIP1, HMCN2, SHC4, ACOT2, RGS2, MYBL1, PRKDC, SNTG1, PAK1, LRGUK, PDZRN4, PPEF1, MAP2K5, PAK4, MYH13,
PP2D1, PPCS, PCSK4, ANKRD16, TNS2, ANKRA2, ZFYVE1, PPP5D1P, SIDT2, RESP18, TNIP3, SMTN, PDK2, FOXA2, NGF, SYNM, DYRK4, RASD2, H4C13, CETN3, HNRNPK, HDAC4, HLA-DPA1, AGAP6, PLEKHG4B,
ZNF384, ANKRD66, INHBE, ADGRD2, ASH1L, OCRL, USP32, AQR, MAPK8, RAB22A, ANKRD22, YJU2B, MARK3, DHX33, PCNA, RHOU, PARD3B, RAI1, IGHV3-15, PTPN23, E2F8, SLC11A2, REM2, TRAF4, ZNF618,
SNRPB, HGFAC, VANGL1, STRN3, SLC2A12, RIMS1, RHOBTB2, CD40, AGPAT2, BOLL, DUSP19, RASGRF2, PEX6, VAPB, DOK7, COL5A1, EFTUD2, ANKRD36C, TAF5, ARL1, SLC2A6, RXRA, SEL1L3, DUSP6, PPL,
RGS10, PTPRF, FGFR1, TTF1, CBL, ANKRD30BL, SNW1, FOXG1, NFKBID, CAMK2B, NKTR, PABPC4L, HGS, RPP38, PNKD, CCNO, RNF41, NEK9, SYN3, MYO1B, KDM6A, PCSK6, FN1, ATAD1, HS3ST3B1,
MPP2, GDF3, EVA1C, RHOV, DNAH12, MAPT, MYH7B, PPM1E, ACTN1, VAMP4, LGR5, KIT, FOXP3, SMAP2, KMT2B, NR6A1, CLIP4, EIF4G3, TBC1D8, RAB2A, SMAD9, ANKRD27, CUL5, RIPK2, KREMEN2,
CNBD2, TBC1D9B, RAB24, MYO1A, RAB11A, BAZ2B, CYTH1, ARAP1, ABHD17A, PPTC7, LUC7L2, MAST1, PABPC1L2A, DNAH5, ADAMTS17, KIF12, SVEP1, PKM, ADORA2A, PTPN21, CYBB, NAP1L1, RBM34, RAI14, RGS8,
AGRN, RERGL, ARL17B, AGAP2, CIB4, TMF1, FEM1C, SYF2, TSSK4, SCRIB, SPTBN4, PRPF3, TBC1D14, ANKDD1B, PIK3CB, PDCD6, HSPA9, WTIP, MAP3K1, LSM3, CEP72, AGAP1, LSM2, FMN2, BIRC8,
RAB2B, SMAD1, BRD8, IGF1, PPIC, FOXP1, PPP1R16B, CPLANE2, EEF2, H4C5, RALYL, SOST, TPTE, ADAMTS6, MYH7, MYCBP2, DDX49, PPP1R12A, BAZ2A, PPM1B, RGS16, CSNK1D, ACTN2, DHX35, HIRA,
PRPF4, IGF2, ATP13A4, NGEF, TBC1D3B, PPP3CC, RAP2B, ABHD12, RNF8, MAS1L, FBXL19, PRICKLE4, SMTNL1, TRAF5, RAB20, ACTR3C, OGT, RFXANK, PAAF1, H3C10, STYXL1, TTN, SPECC1L, AGAP3, DUSP23,
TBC1D12, CDK6, SMYD1, PPIL4, APAF1, LMF1, TADA2B, ARID5B, CACUL1, TONSL, PRKAB2, RGS20, STK11, ABHD13, TBC1D17, ALG2, BMP15, ABHD17B, POU5F1, AP3B2, CENPA, CIP2A, VKORC1L1, PLCZ1, SEC23B,
ZNF496, TRIP13, UCK1, NHERF1, ATP2A2, UBL4A, ATR, POTEB2, LGALS4, PTPRB, IGFBP7, HSD11B1L, NFATC2, NWD1, PPM1D, CSNK2A2, PIM1, DHX36, IRS1, ABTB1, DLG5, UCKL1, GPN2, SGPL1, ANKRD30A,
PPP1CA, CFL1, UBE2O, TIE1, AGAP4, ASZ1, UBB, TGFB1, UBE2K, ARL17A, POLR2G, ARHGEF7, FMNL1, ANKRD20A4P, LRRC69, CNTN3, LIMS2, SLC46A3, OR2D3, TAMALIN, HSPA5, RET, PPP3CB, RGS4, CDC37,
H3C15, CRK, DUSP7, STXBP5L, AXIN2, ALS2, TIPARP, OS9, MAPK7, PTPN12, RAB40AL, ABI1, PDZK1, LEKR1, H3C4, CD3G, CDK3, DDX18, ATP12A, CTDP1, CRIP2, RPS15, KREMEN1, FKBP3, KIF1B,
PTPRN2, SPG11, DRD2, RAB11B, ATP2B2, MYO7A, RGS13, ANKRD23, VAV2, KHDC1, ATP8B4, BUD13, NEK10, SH3PXD2B, MPP7, KIF20B, FLII, H3C2, TBC1D13, RAB42, TBC1D26, SMAD6, CERS1, GATA2, SRSF12,
TRIB3, KIF18A, HLA-DMA, RASL12, CIB1, ADGRE3, DUSP3, ERBB2, PPIL2, ANKRD7, KIF21A, STAT1, RBL1, PPID, H3C12, ESPN, DDX59, DIRAS2, RAD23A, PRKAR2A, GAS2L1, LUC7L3, ASB7, HDAC11, PCSK9,
SYN2, MAT2A, CDC42EP2, SLF1, GPR149, ADGRF4, ARL6, EPPK1, SUPT3H, UBQLN3, SNAPC4, MB21D2, PTPN20, PTPN4, PPM1F, ZFAND4, AKT1, CCNP, MRAS, KIF1A, ERAS, MICALL2, EPAS1, ANKRD35, TTK,
CDKN1C, LPAR1, LIMS3, SSH3, DLG2, TRAP1, SRSF5, VGF, PPIB, MAP3K5, CAMK1D, MAPK1, WNT7B, RGS5, UBE2U, KIF22, CALB2, RABL2A, OLFM4, ADAP2, KERA, OLFML2B, PAPLN, RAP2A, TSSK3,
ANKRD1, NEURL1B, BATF, CRELD2, NRAS, TES, FOXI2, BDNF, SEL1L2, BMP6, SLC10A7, PEX1, PRKAA1, SNRPD3, RALA, PKDCC, FNDC3B, PLCD4, FAM174C, RASD1, NSD3, AMH, RNASEL, CAMK2G, PPP5C,
DUSP14, PPP2R5B, DRC11L, KAT6B, TBC1D8B, ATP7B, ACTC1, MET, ATP13A1, POTEC, PTPN18, TM2D3, INPP5D, RAB39B, PABPC3, PLS1, MYO18A, CUL4B, DNAH9, ELOC, KIF17, TXNRD1, MYH1, MYH4, FAM151A,
ADGRG6, ATP8A1, ALG1L1P, GDF9, NEURL2, DAAM1, TFDP3, ASB11, LONRF2, UBE2T, INS-IGF2, COA7, ASCC3, HNRNPCL1, FRAS1, RAB12, PABPC1L2B, STYXL2, GATA5, RAF1, E2F5, GDF6, RSPO1, NEURL4, IPCEF1,
APC2, SNX21, PARD6A, STK32A, PRKAA2, IGDCC3, MFN1, MYO5C, TRIO, CRYBA1, ASB10, STXBP1, ANKRD42, FAM117A, MOSPD1, ACTRT1, SF3A3, CD4, ADGRL4, CDKN3, PDGFRA, MCM6, FLT3, APC, MITD1,
TDRD12, TCERG1L, DIDO1, RAB4A, TRNAU1AP, PRPF18, MAP1A, NEDD4, AGO3, TBC1D10A, ARL5A, LHX1, SETD2, NMRK2, TGFB2, CDKL3, KIF5C, FBXL20, CYTH2, ILK, PARD6B, PLK1, BRD3, ATP10D, MAP3K19,
MAP4K1, CDC40, SEL1L, PPIL3, GAPDH, OLFM3, TFIP11, RHOBTB3, SKAP1, PAK5, PTEN, ARL11, VAV1, GRIN1, ANKRD49, PHF7, DUOX1, OR1Q1, GRID2IP, ZCCHC17, OPA1, ACER3, KIF11, CSNK2B, UCHL3,
CCNJL, VPS35, PLCB3, HAPLN1, LRRC1, EHBP1, NHERF2, ATP2C2, SNU13, LHX5, PTPRH, LSM5, PRPF40B, ZNF143, YWHAG, NLK, EIF4B, RIT1, AGFG1, BMP7, DVL2, KIF1C, BIRC6, TBC1D30, EZR,
SHC3, PPP2CA, STAM, SUV39H2, LIN28A, ARL9, RAC1, TNKS, CCNG2, RAB5C, MAT1A, RASGRP3, PKMYT1, RTL4, LY86, ASB18, TCF20, PARD3, H3C3, DUSP21, NEDD8, FKBP1C, ARL5B, GRK3, IRS2,
ADGRG7, XRCC3, DUS3L, EIF4EBP2, TSPAN32, TXNRD2, ATP2A1, H4C12, SMG1, SYK, KCTD19, ANKFY1, SETD1B, PRPF31, TAT, CBLB, ADGRE1, UCHL1, PTPN7, MYH15, YWHAZ, ACTRT2, RAB3GAP2, REST, NBR1,
DCTN1, CDKN2C, INHBC, USP37, FOXL1, ROBO3, SOX13, UQCRC1, SLC2A8, VAMP7, CNTN6, ROCK2, ANKRD60, COL5A3, PRKAB1, NFATC1, NEURL1, ACTR8, FOXA1, DDX5, MAPK11, SF3A1, LSM7, MLKL, IBTK,
RHOT1, PHF21A, FLT1, CCNB1, MICAL3, STX1A, MPP3, DNAH17, HFM1, DELE1, STYX, FEM1A, ACTL7A, H3-3B, BTAF1, REM1, GSK3A, SYNJ1, EYS, PPP2R5D, ANK3, NOX1, FOXO3, HNRNPA0, KCNIP1,
SPNS3, BRDT, KIF2A, TRAF7, INPPL1, KIAA1614, PALS2, RGS1, NAA38, STAT6, TXNL4A, BCAS2, EVPL, TUBGCP2, PPIE, IGSF9B, STRN, ACTG2, TMED2, TMEM248, SIL1, PRPF19, SLC9A3, PRPF39, PRPF40A,
ATP2B1, H3-4, DOCK4, DUSP26, CDC42, IGFBPL1, PRICKLE3, COL24A1, LSM8, NCBP2L, TTBK2, NSD2, NOP58, NFKBIA, SAMSN1, RNF151, PTPN9, RGS6, GAS2L3, RAB9A, CDKN2D, EGFLAM, DRGX, STK38, TFAM,
ARFGAP2, GTPBP4, CNTN4, PPP3R1, RBM22, NRBP1, HFE, NFKBIZ, PRDM12, CASKIN1, UBE2D2, VCP, CDC14B, CSNK2A3, SGK2, H3-5, KANK4, GRIP2, ISY1-RAB43, HDAC8, H3C11, MACF1, EHBP1L1, PNMA8B, UBE2Z,
PTPN13, ASPM, GDF15, TTBK1, PPP2R5C, NME8, LEFTY1, CAP1, HMX3, NUDT12, EOGT, HNRNPC, SGCG, SCGB3A2, RASGRP4, NFKBIE, RASL10A, ADGRG2, MYD88, FANK1, RPL10L, DUSP9, ARFGAP3, OLFML3, PLRG1,
EFNA2, ARFGEF1, LRIT1, CDC42BPB, PTPRO, ANK2, LRRC49, SLCO6A1, NUMBL, BIRC3, CCNE1, PIM3, SLC2A3, TMPRSS6, MYO1D, BECN1, DUSP2, TRAF3, ANKRD50, RPS12, GDF10, CYTIP, ARL10, STXBP2, GIT2,
UBE2G1, PEAK1, SUV39H1, SNRPC, RGS7, CCNA2, SNX27, PLCL2, ANKRD30B, NOX5, YTHDC2, GYS2, ZFYVE19, SF3B4, GIGYF2, NHERF4, UBE2A, VAMP1, ZNF649, CORIN, RAB32, CYLD, TESC, MAP1B, RB1,
MARCHF11, EZH1, NUDT16L1, PTK7, KIF5B, CBLC, DHX8, ECE1, ITSN2, ZNF215, MYO5B, VWA1, AURKC, SNRPG, PDCD4, NEURL3, PPIAL4G, PLCD3, PIGA, ANKRD18B, DNAJC5, PTPRS, MAGI3, PABPC1, WDR64,
ERBB3, ITSN1, MAP2K6, PPP6C, DNAJC6, CWC27, ZCRB1, DNM1, ACTR3B, SMAP1, DAAM2, KIF20A, DDX55, PMPCB, SNRPF, UBE2I, RNF181, DIRAS3, UBE2R2, SNRPE, ANO3, CNOT12, PPARA, GRAP2, RHEB,
ACTR10, GPT, CAB39, CLIC4, KAT5, PRKN, SNCAIP, TBC1D10B, PKLR, ZMAT2, RASL10B, PLEKHM1, FHL1, PTPRQ, CDC25C, SCN3A, GRAPL, SH3PXD2A, ISY1, ANKRD10, BOLA2B, PDGFRL, RAB31, USP34, CCDC144A,
NUCLEOLIN, NOP56, KAT6A, RXFP1, TBC1D3G, H3C13, GLDN, BOC, FKBP11, TICAM2, CD22, SSH1, ARFGAP1, ARHGEF5, PDZRN3, DDX43, ADAP1, UBE2W, PTPN5, RHOQ, GAS2, DDX39A, FKBP15, DERL2, PLCH1,
EYA3, LIMS4, EIF4E1B, TBC1D16, SMYD5, DNHD1, PLCD1, KIF21B, EARS2, EIF4G2, NTNG1, HSPH1, CCDC60, GRB2, RSPO4, PTPRR, ERLEC1, RAP2C, EPM2A, ASB4, KANK1, EFL1, GRK1, RHOBTB1, ANKRD44,
COL11A1, ARL4A, VWA7, PRICKLE1, HDAC6, OR52J3, ZFP36L1, HRAS, MYO1F, ADGRL1, TNS3, PABPC5, HSP90AA1, CDH8, CDK5R1, PPM1G, WAC, EPRS1, STK32C, ACCS, ATAD2B, PRPF6, AXIN1, CRKL, FHL5,
UBE2E1, TBC1D5, GAS2L2, UBE2E2, TIAL1, DICER1, TMEM87B, DDX50, PRKACB, SGSM2, GAREM1, VAMP3, PSMD2, PPIAL4F, ARHGAP35, PPP1R27, CLIC5, AURKB, CRIPTO, DUSP10, ZMYND15, ASB12, ACOT1, ZNF185, MEF2A,
GBF1, FBLIM1, CLPB, NKPD1, DOK1, UAP1L1, ARHGAP27, ARG2, PTPN11, PRORP, ANKAR, CDK1, OLFM2, ATP1A3, GATA3, PCSK7, SMARCC2, MAP3K15, RASGRP2, BOLA2, CNTN1, DYTN, ACAP3, YWHAB, DAZL,
TP53BP2, AP1M1, KMT2D, SETDB2, ANKRD6, MICALL1, RAP1B, GDF11, RANBP2, TANC2, PTPRE, USH1G, DNM1L, EEF1G, KIF16B, ALG11, SHANK1, SLC27A2, RALY, LRRC7, MIB2, GDF1, PPIA, RABGAP1, CDK18,
ARL4D, MOB1B, SETMAR, HERC2, DDX20, RBL2, UBE2D1, UBL7, EIF1, EP300, UBE2E3, ARL5C, OR51A7, PDZD2, MAP2K7, ARF1, RERG, PCSK1, SULT4A1, TPR, MAP3K7, PLCG2, ATXN3, PIK3C2B, SRC,
SGSM1, ATXN2, INVS, GPR15, ETNK1, LGR6, NOX3, H4C11, CYTH3, WDR38, NFKBIB, SNRPD1, FRAT1, RPS3A, RBM8A, EPHA8, RGS19, SMTNL2, PTPRG, SHANK2, CDK5RAP2, KDR, ATP4A, FAM162B, RALGPS2,
ASAP2, NR2F1, SMAD4, RND3, PLCB2, NFIB, HDAC2, MELK, TBX10, BCKDK, LGR4, ASB6, BRD2, DDX6, LLGL2, HDAC1, RASGRP1, DMC1, UACA, PPP2R3C, KIF2B, PSMD10, RASL11A, SETDB1, MYSM1,
MPP4, KRAS, UBE2L3, CDKN2A, PPP2R2D, ZYX, MAP3K2, ANKHD1, CHL1, TEC, HHLA1, HNRNPD, ARL8B, TP53RK, HDAC3, TRIB1, ATP8A2, IGLL5, PTPN2, PI4KA, FRS2, PRKX, MPHOSPH8, CAB39L, FGFR4,
INF2, SCEL, PRKAG1, TADA2A, UNC5D, MYH2, PPP4C, HSF4, UBE4B, TBC1D29P, BPTF, PABPC4, CUL1, GNE, FKBP2, SLC26A7, DNAH3, ANKRD20A1, PATJ, GABRP, DNAH10, APPL1, GPR37L1, DDX1, PI4KB,
HSFX1, NRCAM, SHCBP1, STXBP3, TBC1D25, ACTN3, MOB1A, INPP5K, TRAF1, TRA2B, MON2, MAPK15, DRC11, MAP2K1, BIRC5, EFNB2, SNRPN, PAK3, HLA-DQB1, KANK3, AGAP10P, SETD1A, MAN1B1, DYNC1H1, MYB,
PTPRM, EHMT2, GABPB2, CSRP1, SOS2, RAPGEF1, DNM3, PDK4, FBXO8, PPEF2, SMN2, H4C2, AGAP5, ATXN2L, ACTL10, PPM1A, DHX37, PARK7, RPLP1, ASB15, TAOK3, FIGNL1, PANK3, MAP1S, UBE2J1
